# hsa-miR-423-3p (part 1 of 2)

Organism: Homo sapiens
Source: DIANA-TarBase v9

Targets supported by CLASH (7):
- KDSR (3-ketodihydrosphingosine reductase)
- POLR3H (RNA polymerase III subunit H)
- SRSF1 (serine and arginine rich splicing factor 1)
- C22orf42 (chromosome 22 open reading frame 42)
- MRFAP1 (Morf4 family associated protein 1)
- B4GALNT3 (beta-1,4-N-acetyl-galactosaminyltransferase 3)
- PUS3 (pseudouridine synthase 3)

Targets supported by CLASH, Chimeric fragments (1):
- FEM1A (fem-1 homolog A)

Targets supported by CLASH, Chimeric fragments, PAR-CLIP (1):
EIF3B

Targets supported by CLASH, HITS-CLIP, PAR-CLIP (2):
- TRIB1 (tribbles pseudokinase 1)
- WIZ (WIZ zinc finger)

Targets supported by CLASH, HITS-CLIP, PAR-CLIP, qCLASH (1):
- EWSR1 (EWS RNA binding protein 1)

Targets supported by CLASH, PAR-CLIP (7):
KIAA0319L, KIAA1671, PML, POM121, TAGLN2, URB1, WNK1

Targets supported by CLASH, PAR-CLIP, qCLASH (1):
RPLP1

Targets supported by Chimeric fragments (64):
- ADO (2-aminoethanethiol dioxygenase)
- AIP (AHR interacting HSP90 co-chaperone)
- APEX1 (apurinic/apyrimidinic endodeoxyribonuclease 1)
- ASNSD1 (asparagine synthetase domain containing 1)
- ATP5PO (ATP synthase peripheral stalk subunit OSCP)
- ATXN1 (ataxin 1)
- BCL2 (BCL2 apoptosis regulator)
- CDC5L (cell division cycle 5 like)
- CPD (carboxypeptidase D)
- CTDSPL2 (CTD small phosphatase like 2)
- CYB5R4 (cytochrome b5 reductase 4)
- CYRIB (CYFIP related Rac1 interactor B)
- DEK (DEK proto-oncogene)
- DGKE (diacylglycerol kinase epsilon)
- DHX57 (DExH-box helicase 57)
- EIF4G3 (eukaryotic translation initiation factor 4 gamma 3)
- EXOC1 (exocyst complex component 1)
- FBXW2 (F-box and WD repeat domain containing 2)
- GORASP1 (golgi reassembly stacking protein 1)
- GPC6 (glypican 6)
- HOXA7 (homeobox A7)
- HSP90AA1 (heat shock protein 90 alpha family class A member 1)
- INSR (insulin receptor)
- ISL2 (ISL LIM homeobox 2)
- KAT6A (lysine acetyltransferase 6A)
- LMBR1 (limb development membrane protein 1)
- LYN (LYN proto-oncogene, Src family tyrosine kinase)
- MAP3K7 (mitogen-activated protein kinase kinase kinase 7)
- MATR3 (matrin 3)
- MEIS2 (Meis homeobox 2)
- NKTR (natural killer cell triggering receptor)
- NOCT (nocturnin)
- NUMB (NUMB endocytic adaptor protein)
- PAN3 (poly(A) specific ribonuclease subunit PAN3)
- PLEKHG2 (pleckstrin homology and RhoGEF domain containing G2)
- PLS3 (plastin 3)
- PNISR (PNN interacting serine and arginine rich protein)
- PPP1R12A (protein phosphatase 1 regulatory subunit 12A)
- PSMA2 (proteasome 20S subunit alpha 2)
- PSMG2 (proteasome assembly chaperone 2)
- PTP4A1 (protein tyrosine phosphatase 4A1)
- PTPA (protein phosphatase 2 phosphatase activator)
- RAB11FIP1 (RAB11 family interacting protein 1)
- REV3L (REV3 like, DNA directed polymerase zeta catalytic subunit)
- RHOBTB1 (Rho related BTB domain containing 1)
- RIOK2 (RIO kinase 2)
- RLF (RLF zinc finger)
- SIRT1 (sirtuin 1)
- SIX4 (SIX homeobox 4)
- SLC38A2 (solute carrier family 38 member 2)
- SLTM (SAFB like transcription modulator)
- SMIM13 (small integral membrane protein 13)
- TMX1 (thioredoxin related transmembrane protein 1)
- TNRC6C (trinucleotide repeat containing adaptor 6C)
- TSLIG3A (tRNA splicing ligase complex subunit 3A)
- TSPYL2 (TSPY like 2)
- UBE2Q1 (ubiquitin conjugating enzyme E2 Q1)
- ZFYVE16 (zinc finger FYVE-type containing 16)
- ZNF254 (zinc finger protein 254)
- ZNF264 (zinc finger protein 264)
- ZNF274 (zinc finger protein 274)
- ZNF382 (zinc finger protein 382)
- ZNF613 (zinc finger protein 613)
- ZYX (zyxin)

Targets supported by Chimeric fragments, HITS-CLIP (10):
HSPA4, RAP2C, DLC1, NEK7, BTG1, PRRC2C, LNPEP, UNK, RC3H2, PTCD3

Targets supported by Chimeric fragments, HITS-CLIP, PAR-CLIP (17):
- PREPL (prolyl endopeptidase like)
- SAMD4B (sterile alpha motif domain containing 4B)
- ZNF146 (zinc finger protein 146)
- MTF1 (metal regulatory transcription factor 1)
- SUN1 (Sad1 and UNC84 domain containing 1)
- SLC9A1 (solute carrier family 9 member A1)
- MTDH (metadherin)
- DDX6 (DEAD-box helicase 6)
- TUBA1B (tubulin alpha 1b)
- ZBTB39 (zinc finger and BTB domain containing 39)
- RNF40 (ring finger protein 40)
- CCT4 (chaperonin containing TCP1 subunit 4)
- HIPK1 (homeodomain interacting protein kinase 1)
- YWHAB (tyrosine 3-monooxygenase/tryptophan 5-monooxygenase activation protein beta)
- KIF5B (kinesin family member 5B)
- LRRC41 (leucine rich repeat containing 41)
- WIPF2 (WAS/WASL interacting protein family member 2)

Targets supported by Chimeric fragments, HITS-CLIP, PAR-CLIP, qCLASH (6):
PALM2AKAP2, CTDSP2, CBX6, CCDC71L, CCT5, DYRK2

Targets supported by Chimeric fragments, HITS-CLIP, qCLASH (3):
RPS8, CMIP, MYLIP

Targets supported by Chimeric fragments, PAR-CLIP (33):
BCL11A CBX3 CDK2 CDV3 CIZ1 CYB5B CYBRD1 EIF1 FAM168A FAM20B GGNBP2 HSPA8 KDM2A KIAA0513 KIF18B KLHL15 LYSMD3 MAT2A MED10 MICU2 MIEF1 MTPAP NLN NPLOC4 NUP153
OGA PABIR1 PLPP1 PPRC1 RREB1 SEMA4A SETD5 TES

Targets supported by Chimeric fragments, PAR-CLIP, qCLASH (5):
MDM2 MT-ND5 PTBP1 TGOLN2 UBN2

Targets supported by Chimeric fragments, qCLASH (8):
- FZD5 (frizzled class receptor 5)
- H4C5 (H4 clustered histone 5)
- JMY (junction mediating and regulatory protein, p53 cofactor)
- MT-ND4L (mitochondrially encoded NADH 4L dehydrogenase)
- POMP (proteasome maturation protein)
- PSRC1 (proline and serine rich coiled-coil 1)
- RPL11 (ribosomal protein L11)
- TNPO1 (transportin 1)

Targets supported by HITS-CLIP (662):
ZMYM4, MRPL50, RAPGEF4, H3-5, NCAM1, PRLR, INA, HCLS1, ADAMTS16, YWHAG, HPS6, KIAA1217, MAP1A, PIK3R1, C9orf40, PAIP2B, STARD3, PHLDB1, SNX6, VSIG10, TBC1D9, ENSG00000273088, MOB4, ATP6V0D1, CFDP1,
CLPX, TENM3, CEP72, ABCB8, HMGB1, MTCH1, DST, STK16, EEF1E1-BLOC1S5, PLEKHA5, NEURL1, ABLIM3, FDPS, KCTD21, WDR17, RBM12B, PRKCG, SPG11, FBXW8, ZBED4, SPOCK2, MRS2, DLGAP1, PPM1A, ZFYVE1,
KBTBD11-OT1, PAQR3, TP53INP2, RING1, RUFY2, SLITRK3, COMMD8, TMEM132B, ACOT4, STARD8, ZKSCAN8, AQR, OPCML, ATP9A, SEPHS2, CELF4, FANCM, ENSG00000289517, EMSY, UBE2QL1, DHX8, MME, ENSG00000251569, ACACB, DPYSL4,
ATF6, TAF10, IPO9, CSRNP3, TSLIG2, ARPC1B, ENSG00000255330, CYFIP2, JAK1, GPR107, HSPA14, ENSG00000124593, ZNF532, CPSF4, INTS5, LRIG2, GDA, JAM3, CARMIL1, PTAR1, HAPLN4, MYO5C, HIRA, SEMA5A, MAGOH,
NUDCD3, KIF21A, PLXNA4, PTPRE, CAP1, BLOC1S2, NFATC2, ANXA11, RABEP1, YTHDC1, CPNE3, FZD6, MEX3B, PAPSS1, PLAT, DRC1, MOB3B, CERCAM, SKIDA1, EMX1, EFCAB14, EDC3, LRRN3, SLC30A1, VWF,
RIPK2, NRARP, WDR44, ENSG00000269711, HOXA5, CACNG8, PHACTR2, SLC25A43, DGKB, NUP93, TOMM6, CALB2, RB1CC1, MBD5, TRIOBP, TBC1D9B, DDHD1, MIA3, CTXN1, KAZN, PEX1, ENSG00000283321, ZDHHC2, PRKAA2, PHAX,
ENSG00000255439, PRUNE2, CDH22, ITGAV, PKP4, PPP5C, ENSG00000125695, RPA1, ERMN, WASHC4, SCD5, CYBB, VPS16, FRMD5, PEPD, TTN, MTX3, CRY2, DYNC1I2, SPOP, CHD9, ATF7, APOE, MKNK1, RNF20,
FOXA2, AAK1, GRM7, MLC1, SMG7, RIT1, SAMD8, GP1BB, PPP1R13B, SPTB, BEGAIN, TRAPPC5, KCNC3, ACSL4, EVI5, AXIN1, ANGPTL2, SLMAP, PACSIN1, CC2D1B, CGGBP1, NPTN, SNX14, PTBP2, SEL1L,
PHKA1, RPS25, LRRC8D, TP53BP1, SEZ6L, UNC50, SHROOM2, ENSG00000282034, INPP5D, ADAMTS15, PLEKHG4, RTCA, STK10, FBXW11, NUB1, CD82, PRICKLE2, LRIG1, MYBPC1, KBTBD11, EPHB2, ENSG00000285901, MAGEE1, TSC1, ATAD3A,
FYN, NEFM, AP1G1, CYFIP1, ARHGEF9, OSCP1, ZNF335, SDR39U1, PLCH1, JAKMIP2, COG8, RFC3, KDM5A, SH3BP4, CPLANE2, SPRYD3, NRF1, BAP1, WNT5A, DNMT3A, DDX10, RBFOX3, BBS5, CASTOR1, GAP43,
MBTPS1, FAM171B, ANKRD28, RAB4B-EGLN2, H3C6, PHF13, C14orf132, FRYL, VTI1B, MYOM1, TAGLN, TLN2, SH3GL2, NT5E, ASIC1, AKAP9, DNAJC7, ARL4A, KDM4B, SEZ6L2, SPON1, CASTOR2, HMG20B, ALDOC, PRPF6,
ACADSB, EGLN2, PRDX5, EMB, SYNGAP1, MAPK9, RAD23A, NIF3L1, ADGRL2, KLF6, ADGRL3, ZNF813, SOX18, UHRF2, QDPR, CACNA1I, AMER2, ERBB4, BCL11B, SELENBP1, CPQ, PEBP1, CACUL1, ITPRIPL2, KNTC1,
CLASP1, ENTPD5, CYB5R1, SLC25A20, HPS3, DLGAP4, ETF1, SYT11, BARX2, PTK2, STRADA, CEBPD, PCYOX1, DHRS11, FES, HS6ST3, ENSG00000241489, PIK3CB, MAML1, MPPE1, PACC1, JAM2, POLG, PAK5, KRT8,
ERBB2, TRIM62, NOVA2, ITPRID2, NEDD4, ATP6V1H, POLK, RELN, ZCCHC3, ENSG00000285589, ENSG00000273167, POLR3E, GET1, TP53INP1, PSKH1, WDR83OS, HOMEZ, STARD7, HAPSTR1, RAP1GDS1, SYNM, ARK2N, SCRT2, SGCB, PPP4R4,
HSPBAP1, PER2, ENSG00000269590, AGPS, TCOF1, GFRA2, SPECC1L-ADORA2A, C4orf33, GRIA1, CCN2, PEAK1, ELP1, TENM4, SH3GLB2, MARCKS, NRBP1, AGT, ASAP2, GSTM3, RIMKLB, TM2D1, ATG2B, TXLNB, ZMYM6, WASHC5,
SPARC, DOCK10, IGDCC4, RAB21, ARAP2, ABCD2, MPDZ, PARG, ASPH, BAG1, LRRN1, SRSF8, ERCC3, DMRTA2, SIPA1L2, NRXN1, USP9X, MECOM, CD47, API5, TTC3, GPATCH2, DLG2, PHKB, ADCK2,
ARPP21, PRSS22, STMN4, TARS2, LRCH3, CTNNBIP1, IL16, KCNK2, SLC22A17, SMAP1, EEF1E1, GRSF1, BHLHE22, UCKL1, OSBPL3, MTIF3, CSNK2A2, EPB41L4B, ABCC1, TOMM20, NAV2, CDAN1, ENSG00000268083, GRWD1, IVNS1ABP,
DEAF1, SLC2A3, ENSG00000268400, ZFAND3, PITPNM1, TNKS, XPO7, SV2C, IQSEC1, ZNF133, ENSG00000268173, FNIP1, ETNK1, ID4, DTNA, FTO, HNRNPH2, MFSD2A, MED15, TTC12, ENSG00000290315, APBB1, COL3A1, ATXN7, FARP1,
CHAC1, RPL41, SNX17, MTOR, CDH2, SVIL, SHC3, DSCAML1, DNM1, RAB6B, GIGYF2, PRDM15, PFKFB2, KIAA1549, PAF1, STAU2, GREB1L, GEMIN5, SLITRK5, ELOVL4, TRAK1, GABRB2, SMPDL3B, NCK2, PPIH,
AEBP1, ZFHX2, PROSER1, ENSG00000248751, IDS, DHRS13, NAXE, FOXP1, LONRF2, TPCN1, CCNI, NTRK3, RNF25, INPP4B, RSAD1, DAAM1, SH3GLB1, EPS15L1, MED23, GAS7, TGFBR2, SLC25A16, HARS1, PPIL1, ABCA3,
VIM, DIP2C, ARHGEF6, SASH1, TAB1, CLVS2, C2CD3, CPNE8, NECTIN2, ZNF585B, KCNMA1, GRIN2A, ANKHD1, MMP24, KAT7, BPTF, VPS36, NFATC1, IARS2, ATG4A, PSD3, NPY5R, TSPOAP1, ZEB2, MARCHF6,
ENSG00000257411, KALRN, SLC2A14, GTF3C1, AGO2, HLA-DQB1, CP, ANK3, CASP2, ATRN, DBNDD1, ICA1, SMIM10L2A, COG3, COL1A1, ZIC5, GREB1, GPSM2, AP1S1, EPB41L3, CCDC92, CAB39, TMEM229B, DDX3X, LMAN2L,
ACE, ATF2, KARS1, RNF145, PCDHGC3, PTDSS1, ALDOA, MYO6, DUSP16, FEZ1, HSPE1-MOB4, SIKE1, ATP9B, CNDP2, RAD54L, NCBP2, H3C4, TAF5L, SLC7A6, GPR150, TMEM181, GALNT16, GAL3ST3, ENSG00000288894, SMARCA2,
DCUN1D5, KBTBD6, MCF2L, RAB3GAP2, ENSG00000283782, ACTC1, CNOT2, AGO4, METTL8, TRPM4, BICD1, GLG1, ARL3, AP5S1, PPP1R37, ARHGEF10, ENSG00000272772, RNASET2, FBXW9, MMP14, SULT4A1, AMFR, H3C11, RHBDF1, STX12,
TIMCC, CLCF1, WNT10B, ZMYM3, LDLRAD3, PAK1IP1, EML1, KCNN3, IFT80, GPATCH8, PLXNA2, ABHD8, ANK2, PET100, ATP11A, EPB41L2, ISCA2, CSE1L, MSH4, ALG13, CPEB4, LOX, CC2D1A, IGFBP5, RBBP7,
FAABTP, SEPT5-GP1BB, FAM110A, ANKHD1-EIF4EBP3, NICOL1, TMEM8B, H3-4, KDM6A, EMILIN1, RANBP6, CTPS1, ESYT2, PPP1R3C, PGR, SMARCA1, CHN1, LRPPRC, LEMD2, CC2D2A, KIAA0232, TMEM170A, PDCD6IP, LIMCH1, MICU1, WDR24,
AKAP6, L3MBTL3, TTLL11, IDI1, HOXA3, EPN1, NNT, TCF3, LENG9, MVP, AK5, ZNF212

Targets supported by HITS-CLIP, Luciferase Reporter Assay, PAR-CLIP (1):
CDKN1A

Targets supported by HITS-CLIP, PAR-CLIP (481):
AARS1, ABR, ACBD5, ACER2, ACLY, ACSL3, ACTB, ACTG1, ADCY3, ADIPOR2, ADRM1, AFAP1, AFF4, AGO1, AHCY, AHNAK, AHSA1, AKIRIN2, ALYREF, ANAPC2, ANPEP, AP1B1, AP2B1, APBB2, APC2,
APEH, ARCN1, ARHGAP21, ARHGAP33, ARHGDIA, ARHGEF4, ARID1A, ASB1, ATF1, ATF6B, ATMIN, ATOSB, ATP6V0B, AVL9, AXL, B4GALT5, BACH2, BAZ2A, BBC3, BCL2L11, BCORL1, BHLHE41, BICDL1, BLTP2, BRD2,
BRD4, BUB3, C5orf15, C5orf24, CABIN1, CAD, CALR, CAMSAP1, CAMSAP2, CAMTA1, CAPN1, CCAR2, CCDC174, CCDC88A, CCND2, CDC42BPB, CDK16, CDK19, CELF1, CELSR2, CELSR3, CEP170B, CEP350, CERS6, CHD4,
CHMP7, CKB, CLDND1, CLIC1, CLK2, CLUH, CNOT1, CNST, COL18A1, COPB2, COPG1, CORO1C, COX7A2, CREB3L2, CREBBP, CRIM1, CRYZ, CS, CSDE1, CTNNB1, CTTN, CUL3, CXXC5, CYTH2, DAZAP1,
DCAF1, DCAF12, DCAF6, DCAF7, DDB1, DDX39B, DGAT1, DHCR7, DICER1, DLG5, DNAJB12, DNAJB2, DNAJC16, DNAJC5, DNMBP, DOCK9, DOP1A, DOT1L, DPYSL2, DSP, DUSP8, DYNC1H1, DYNLL2, E2F3, ECE1,
EDEM3, EFHD2, EFNB1, EHD1, EHMT2, EIF3G, ENSG00000284292, ENTPD6, EP300, EP400, EPAS1, EPB41L1, EPHA2, EPRS1, ESPL1, EXD2, FAM107B, FAM120A, FAM168B, FAM222B, FASN, FBN1, FBXO41, FKBP4, FLNC,
FMR1, FN1, FOXN2, FRAS1, FURIN, FYCO1, GBA2, GRB2, GSPT1, H3-3B, HCFC2, HECTD4, HERC2, HEXIM1, HEY1, HIVEP2, HK1, HLA-C, HMMR, HNRNPA0, HNRNPL, HNRNPUL1, HPCAL1, HSP90AB1, HSPA2,
HUWE1, HYOU1, IARS1, IER5, IFI30, IGFBP4, IK, IL1A, ILRUN, IMP4, INHBB, INIP, IRF6, IRS2, ITPR1, JUNB, JUP, KDM5B, KDM5C, KIDINS220, KIF1B, KIFAP3, KLF4, KLF5, KLHL42,
KLHL5, KMT2A, KMT2B, KMT2D, KRTCAP2, LAMB2, LARP1, LMAN1, LMNA, LNX2, LOC112694756, LRFN1, LRRC8A, LRRK1, LUZP1, MACF1, MAF1, MAP1B, MAP2, MAP3K11, MAPK6, MAPK7, MAST2, MBOAT7, MDH1,
MED1, MEF2D, MELTF, MET, MEX3D, MINDY2, MLEC, MORC2, MPRIP, MROH1, MTCL1, MTCL2, MTCL3, MTMR3, MXI1, MYBL2, MYC, MYCBP2, MYH9, MYO9A, NACC1, NAIF1, NARF, NCDN, NCEH1,
NCKAP5L, NCKIPSD, NCOA3, NEDD4L, NEK4, NELFCD, NF1, NFAT5, NFIB, NIPBL, NOP56, NQO1, NSD1, NSD3, NUMA1, OSBP, OSBPL6, PA2G4, PACS1, PAFAH1B1, PALLD, PANX2, PARP4, PCBP1, PCBP2,
PCGF3, PDCD7, PDHA1, PDIA6, PDK2, PDZD8, PEA15, PEX11B, PFKL, PGAM5, PHIP, PHLDA1, PHLPP2, PIGG, PIP4P1, PIP5K1C, PKM, PLEC, PLEKHM2, PNPLA6, POLR1A, POLR2I, POU2F1, PPARGC1B, PPDPF,
PPM1G, PPP1R12C, PPP2CA, PRKAG2, PRKCA, PRPF40A, PRRC2A, PSMD13, PSMD2, PSME4, PTGFRN, PTPN3, PUM1, PURA, PXN, QRICH1, QSER1, RAB22A, RAB35, RAB5B, RAC1, RAD50, RAI1, RAP2A, RASGRF1,
RAVER1, RBM14, RBM23, RFX1, RIC8A, RNF216, RNF220, RNF44, RPL35, RPL36, RPN2, RPP40, RPS5, RRBP1, RRM1, RRP7A, RSBN1, RTL6, RUBCN, RUSC1, RUVBL1, SACK1G, SC5D, SCAF1, SCAF4,
SEC23A, SERINC1, SET, SF3B2, SF3B3, SFXN1, SH3PXD2A, SH3RF1, SIN3A, SLC25A1, SLC25A22, SLC25A5, SLC35F6, SLC38A1, SLC45A4, SLC5A3, SLC7A5, SMAD2, SMARCD1, SMG5, SMG9, SNRNP200, SORT1, SOS2, SOX12,
SOX4, SP2, SPAG5, SPATA13, SPECC1L, SPEN, SPTAN1, SPTBN2, SPTBN4, SRCAP, SREBF2, SRRM2, SRSF11, SSU72, STK24, STK40, STRBP, STRN4, STT3A, SUCO, SUPT16H, SUPV3L1, SUV39H1, TALDO1, TANC2,
TARS1, TBC1D24, TFAP2A, THOC6, THRAP3, TIMELESS, TIMM21, TLE3, TMEM127, TMEM43, TMEM64, TNFAIP1, TNIP1, TNRC18, TNRC6B, TNXB, TOMM34, TOP3A, TOPORS, TPR, TRAM1, TRAM2, TRIP12, TRRAP, TSC22D1,
TSKU, TSPYL1, TUBGCP6, TXN2, TXNRD1, TYMS, UBA1, UBA52, UBAP2L, UBE4A, UBFD1, UBQLN1, UBQLN4, UBR3, UGCG, ULK1, UNC13A, UPF1, USF2, USP11, USP34, VEGFA, VPS13D, WAC, WASF2,
WDFY3, WEE1, WTIP, XPO6, XPOT, YARS1, YEATS2, YTHDF3, YWHAE, YWHAH, YWHAQ, ZBTB18, ZBTB33, ZBTB4, ZBTB40, ZC3H13, ZCCHC24, ZDHHC8, ZFHX4, ZFPM1, ZMIZ1, ZMYND11, ZNF12, ZNF292, ZNF341,
ZNF385A, ZNF618, ZNF687, ZNF778, ZNF827, ZXDC

Targets supported by HITS-CLIP, PAR-CLIP, qCLASH (50):
ASAH1 ATP1B1 BHLHE40 CAVIN1 EDC4 EEF2 ENSG00000282988 ERP29 FLNA FLNB FLOT1 FOS FOXK2 GARS1 GCN1 GNAS H2AX HCFC1 HIPK2 HTT LGALS1 LRP1 MAP7D1 MAPKAPK2 MGRN1
MRPL38 MYOF NHERF1 NOL4L NT5DC2 NUP85 PABPC1 PANK3 PRPF8 RCC1L RNF213 RPRD2 SEC61A1 SELENON SLC22A23 SON TGFBI TJP1 TMEM178B TTC17 TXNIP UBR4 VCP ZFP36L2 ZFYVE21

Targets supported by HITS-CLIP, qCLASH (23):
- ATP6V1G2-DDX39B (ATP6V1G2-DDX39B readthrough (NMD candidate))
- C11orf68 (chromosome 11 open reading frame 68)
- DDX5 (DEAD-box helicase 5)
- DGCR2 (DiGeorge syndrome critical region gene 2)
- EXOSC10 (exosome component 10)
- GAPDH (glyceraldehyde-3-phosphate dehydrogenase)
- GEMIN4 (gem nuclear organelle associated protein 4)
- H4C14 (H4 clustered histone 14)
- H4C15 (H4 clustered histone 15)
- HLA-DRB1 (major histocompatibility complex, class II, DR beta 1)
- HNRNPA2B1 (heterogeneous nuclear ribonucleoprotein A2/B1)
- MESD (mesoderm development LRP chaperone)
- POLR3D (RNA polymerase III subunit D)
- PPME1 (protein phosphatase methylesterase 1)
- RBM14-RBM4 (RBM14-RBM4 readthrough)
- RCN2 (reticulocalbin 2)
- SLC25A6 (solute carrier family 25 member 6)
- SMARCA5 (SNF2 related chromatin remodeling ATPase 5)
- UACA (uveal autoantigen with coiled-coil domains and ankyrin repeats)
- UBXN7 (UBX domain protein 7)
- UQCRC1 (ubiquinol-cytochrome c reductase core protein 1)
- VAPA (VAMP associated protein A)
- VPS35 (VPS35 retromer complex component)

Targets supported by PAR-CLIP (2461):
AGO3, SAP25, PRAME, CDK8, TFAP4, NCOR1, WDR90, MFAP1, TMEM205, SBF1, ZNF513, SLC11A2, SGO1, TTF2, ARID5B, NISCH, ZC3H15, DONSON, CENATAC, DCPS, GNB2, SLC35A2, TGIF2, TUBA1C, FOXK1,
FBXW5, MSI1, ATP5F1B, RASAL3, VEZF1, KANSL1, PKP3, SLC25A10, CDS2, COLGALT1, CALM3, PIGO, OS9, MROH6, FOXJ2, MICAL3, SSR1, TRIP6, GRPEL1, HDDC3, KCTD10, UBA2, SOCS3, RMND5A, SDF4,
ZNF740, PTCH1, ZNF561, RHOC, BAX, PCDHB11, KCNH6, TPRN, BCL7C, ZFP64, TEPSIN, PRDM2, TSC22D2, GABRD, PPP2R2D, ETNK2, ANKS6, RANGAP1, CHST3, DIDO1, TUBB1, SPEG, STK35, CHORDC1, B3GALT6,
MRPL52, KDELR2, SERTAD2, FAM234A, ITPA, FAM222A, STMN1, IER3, NDST1, ERRFI1, ADD3, INF2, SUGP2, HIST1H3C, RNF187, CTIF, ATP8B2, RTN4RL2, CENPO, ATP1A1, EPHA1, POGLUT1, RFX5, MAP1S, GNA12,
ASCC3, SRI, MYO10, FBXO21, SLC2A4RG, CCDC186, IFFO2, PIGT, KIF2C, INKA2, GJB3, STING1, BYSL, LPCAT3, TASOR2, GSK3B, JMJD1C, MPV17L2, PPP1R16A, SNAI1, LPCAT1, SEC24C, TMEM184C, NOC4L, KIF23,
GUK1, ATP6V0C, HM13, CDH24, URGCP, GLS, ZNF623, ZNF106, FKBP1C, KIF3C, PMP22, MRPL49, MON1B, ENSG00000285304, FAM91A1, FBXO28, FOSL1, RBM33, TMEM201, SLC52A1, ARAP3, PABPC3, DCTN4, MSL1, SF1,
GIT1, BMI1, ZNF202, PANK4, RAB14, HMOX2, CRMP1, CLDN12, NFKB1, ZBTB2, TRIP13, FARP2, MBP, UCK2, ITGA6, B4GALT7, RETREG2, ABLIM2, VHL, SLC30A7, SLCO4A1, MTPN, NECTIN1, NDUFB4, FADD,
SERINC3, SRRM4, TMEM51, MYDGF, MKNK2, RUNDC1, RASSF7, AOC3, CLOCK, ANKLE1, UBE2C, NDEL1, MED12, TIMM23, TBC1D13, ADAP1, SOCS4, HGS, FAM90A22, AAGAB, PGRMC2, PRKCE, MCPH1, GTF3C3, TPP1,
EHBP1L1, SACS, CIT, MMP24OS, NPR3, RBM42, TMEM248, MXRA7, LCOR, GALNT2, SMCHD1, PRPF31, TPM3, LTBR, SHMT1, CDH1, LENG8, RSPH3, KLK4, ARHGEF3, KCTD20, GCLC, BTBD9, SHOC2, CYP24A1,
ZDHHC18, TROAP, TPBG, NPIPB5, NOTCH3, DOCK1, LAMTOR1, HR, CTSA, RHOA, PRDM4, PRXL2B, MTMR14, SIPA1L3, RPL3, BAZ1A, POP5, SYNGR3, ECD, TMEM164, RNFT2, CD320, MMS19, GPR173, HIP1R,
TXNDC11, PRKDC, GPAA1, HSPH1, NUDT14, REXO1, STAG2, FRMD6, IRAK1, MRPL48, PDIA4, ST14, TNNT1, RPAP2, THAP12, CCN1, PLS1, DLGAP5, SDC3, AGAP2, PLCB3, PPP1R3F, ATP1A3, PI4KB, UBA3,
TMEM203, POLR2F, ITGA5, PRSS21, AP2A1, KLHL21, RAPGEF6, NLRX1, HIP1, FERRY3, SHC1, ETV1, CLDN4, SCLY, MGAT4B, PAXBP1, PANK2, TMEM109, JCAD, TRIM11, UBE2V2, MPP2, PTPRF, PIDD1, MAGED2,
MCM3AP, CROCC, ADAM8, DCP1A, FGFRL1, LSR, ZNF768, APOBEC3C, H2AC11, NENF, EXPH5, TCF25, ARL6IP1, ALPI, NPAT, CPSF6, PTPN14, ERAL1, BOP1, SIGMAR1, FBXL20, NASP, MAPK3, FOSL2, PAK4
